Therapeutic Target Database, successful target

Drugs by highest clinical status
Approved: Lanthanum carbonate (modulator)


Target: Phosphate (PHO)
